# hypohidrosis

Organism: Homo sapiens
Source: Harmonizome dataset HPO Gene-Disease Associations
Set type: phenotype
Association: gene-phenotype associations by mapping disease genes to disease phenotypes
Measurement: association by data aggregation

Genes (50):
- ABCA12 (ATP binding cassette subfamily A member 12)
- ALOX12B (arachidonate 12-lipoxygenase, 12R type)
- ALOXE3 (arachidonate epidermal lipoxygenase 3)
- ARX (aristaless related homeobox)
- CERS3 (ceramide synthase 3)
- CLCF1 (cardiotrophin like cytokine factor 1)
- COG6 (component of oligomeric golgi complex 6)
- COL11A1 (collagen type XI alpha 1 chain)
- CRLF1 (cytokine receptor like factor 1)
- CTNS (cystinosin, lysosomal cystine transporter)
- EDA (ectodysplasin A)
- EDA2R (ectodysplasin A2 receptor)
- EDAR (ectodysplasin A receptor)
- EDARADD (EDAR associated via death domain)
- ELOVL4 (ELOVL fatty acid elongase 4)
- ELP1 (elongator acetyltransferase complex subunit 1)
- FAM111B (FAM111 trypsin like peptidase B)
- FGFR1 (fibroblast growth factor receptor 1)
- GHR (growth hormone receptor)
- GJB2 (gap junction protein beta 2)
- GJB6 (gap junction protein beta 6)
- GLA (galactosidase alpha)
- GMPPA (GDP-mannose pyrophosphorylase A)
- HESX1 (HESX homeobox 1)
- HEXB (hexosaminidase subunit beta)
- KCTD1 (potassium channel tetramerization domain containing 1)
- KRT14 (keratin 14)
- LIFR (LIF receptor subunit alpha)
- LMNB1 (lamin B1)
- MBTPS2 (membrane bound transcription factor peptidase, site 2)
- MVK (mevalonate kinase)
- NECTIN1 (nectin cell adhesion molecule 1)
- NFKBIA (NFKB inhibitor alpha)
- NIPAL4 (NIPA like domain containing 4)
- OTX2 (orthodenticle homeobox 2)
- PNPLA1 (patatin like domain 1, omega-hydroxyceramide transacylase)
- PROKR2 (prokineticin receptor 2)
- ROGDI (rogdi atypical leucine zipper)
- SHANK3 (SH3 and multiple ankyrin repeat domains 3)
- SOX10 (SRY-box transcription factor 10)
- SOX2 (SRY-box transcription factor 2)
- SOX3 (SRY-box transcription factor 3)
- ST14 (ST14 transmembrane serine protease matriptase)
- STS (steroid sulfatase)
- TBX3 (T-box transcription factor 3)
- TGM1 (transglutaminase 1)
- TP63 (tumor protein p63)
- TRAF6 (TNF receptor associated factor 6)
- TRPV3 (transient receptor potential cation channel subfamily V member 3)
- WNT10A (Wnt family member 10A)

Link: http://compbio.charite.de/hpoweb/showterm?id=HP:0000966
